Organism: Xenopus laevis
Source: Alliance of Genome Resources disease annotations
Evidence codes: IEA electronic annotation

Associated genes (2):
- elovl4.S (ELOVL fatty acid elongase 4 S homeolog): implicated via orthology, IEA based on ELOVL4 (Hsa)
- elovl4.L (ELOVL fatty acid elongase 4 L homeolog): implicated via orthology, IEA based on ELOVL4 (Hsa)

Further genes annotated to more specific terms (4):
- rdh8.L (retinol dehydrogenase 8 L homeolog)
- abca4.L (ATP binding cassette subfamily A member 4 L homeolog)
- prom1.L (prominin 1 L homeolog)
- rdh8.S (retinol dehydrogenase 8 S homeolog)

Disease: Stargardt disease
An age related macular degeneration that is characterized by progressive vision loss usually to the point of legal blindness.
Identifier: DOID:0050817
Synonyms: juvenile macular degeneration; Stargardt's disease; Stargardt macular degeneration; STGD
Parent terms: is a age related macular degeneration
Child terms with annotated genes: Stargardt disease 3 (2); Stargardt disease 4 (1); Stargardt disease 5 (2); Stargardt disease 1 (1)
